Organism: Rattus norvegicus
Source: Alliance of Genome Resources disease annotations
Evidence codes: IEA electronic annotation

Associated genes (1):
- Otoa (otoancorin): implicated via orthology, IEA based on OTOA (Hsa), Otoa (Mmu)

Disease: autosomal recessive nonsyndromic deafness 22
An autosomal recessive nonsyndromic deafness that is characterized by prelingual onset with severe to profound, stable hearing loss and has material basis in mutation in the OTOA gene on chromosome 16p12.
Identifier: DOID:0110480
Synonyms: autosomal recessive deafness 22; autosomal recessive nonsyndromic hearing loss 22; DFNB22; OTOA-related condition; OTOA-RELATED DISORDERS
Parent terms: is a autosomal recessive nonsyndromic deafness
